1-O-phosphono-D-mannitol (HMDB01530)
Homo sapiens, Enrichr library HMDB Metabolites

Set type: enzymes and proteins linked to a metabolite
Resource: http://www.hmdb.ca/downloads

Genes (97):
AGAB, AGAV, ANLN, ASCF, BGLF, CELC, CHBA, CHBB, CMTA, CMTB, CRR, EF0080, EF0081, FRUA, FRUB, FRVA, FRVB, FRWB, FRWD, FRYA, FRYB, GATB, GLVB, GLVC, HRSA,
LICB, MALX, MANL, MANX, MNGA, MTLA, MTLD, MTLF, MURP, NAGE, PTHA, PTIB, PTS, PTS10A, PTS11A, PTS11BC, PTS12BCA, PTS15A, PTS15B, PTS16ABC, PTS17A, PTS18CBA, PTS19A, PTS19B, PTS1BCA,
PTS20A, PTS20B, PTS21A, PTS22CBA, PTS23A, PTS23B, PTS24BCA, PTS25B, PTS27BCA, PTS28ABC, PTS2A, PTS2CB, PTS30BCA, PTS31A, PTS31BC, PTS32A, PTS32BC, PTS33BCA, PTS34B, PTS35A, PTS35B, PTS36A, PTS36B, PTS37A, PTS37BC,
PTS37C, PTS38A, PTS38BC, PTS4ABC, PTS5ABC, PTS9AB, PTSA, PTSG, PTSN, QRSL1, SGAB, SGCA, SGCB, SRLB, SRLE, TAGT, TREB, ULAB, ULAC, YADI, YPDD, YPDH
